Organism: Danio rerio
Source: Gene Ontology annotations
Aspect: biological process
Evidence codes: IEA electronic annotation

Genes annotated directly: involved in, IEA (4):
- ddr2b
- ddr1
- ddr2l (discoidin domain receptor family, member 2, like)
- ddr2a

GO term: collagen-activated tyrosine kinase receptor signaling pathway
The series of molecular signals initiated by collagen binding to its receptor on the surface of a target cell where the receptor possesses tyrosine kinase activity, and ending with the regulation of a downstream cellular process, e.g. transcription.
Identifier: GO:0038063
Synonyms: collagen-activated RTK signaling pathway; collagen-activated tyrosine kinase receptor signalling pathway
Parent terms: is a cell surface receptor protein tyrosine kinase signaling pathway; is a collagen-activated signaling pathway
